Organism: Mus musculus
Source: Gene Ontology annotations
Aspect: molecular function
Evidence codes: EXP inferred from experiment; IBA biological aspect of ancestor; IDA direct assay; IEA electronic annotation; ISO sequence orthology; ISS sequence or structural similarity; TAS traceable author statement

Genes annotated directly (4):
- Padi1: enables, TAS PMID:10092850; IEA; ISS; IBA; 1 more
- Padi2: enables, IEA; ISS; ISO
- Padi3: enables, TAS PMID:10092850; IEA; ISS; IBA; 1 more
- Padi4: enables, TAS PMID:10092850; EXP PMID:15339660; IDA PMID:24463520; IEA; 1 more

Shown not to apply (1):
- Padi6: contributes to, ISS | enables, IBA

GO term: protein-arginine deiminase activity
Catalysis of the reaction: H2O + L-arginyl-[protein] = L-citrullyl-[protein] + NH4+, resulting in citrullination of the target protein. This reaction is calcium-dependent.
Identifier: GO:0004668
Parent terms: is a hydrolase activity, acting on carbon-nitrogen (but not peptide) bonds, in linear amidines
Child terms with annotated genes: histone arginine deiminase activity (2)
